# amyloidosis, primary localized cutaneous, 2

Organism: Homo sapiens
Source: GenCC gene-disease validity submissions

Genes (1):
- IL31RA (interleukin 31 receptor A): limited (autosomal dominant, Ambry Genetics); limited (unknown, Labcorp Genetics (formerly Invitae)) PMID:19690585 PMID:29420094; limited (autosomal dominant, PanelApp Australia)

Identifier: MONDO:0013502
